Structure: posterior notopleural bristle
Species: Drosophila melanogaster
Database: Alliance of Genome Resources curated wild-type expression
Description: Posterior-most of the two notopleural bristles.
Identifier: FBbt:00004302
Synonyms: pNP
Parent terms: is a notopleural bristle

Genes expressed here (1):
- cv-2 (crossveinless 2): (third instar larval stage, in situ reporter) PMID:10952893
